RISC-loading complex
Homo sapiens, Harmonizome dataset GO Cellular Component Annotations 2025

A trimeric ribonucleoprotein complex that and is required for the formation of a mature RNA induced silencing complex (RISC). In humans the complex is composed of the endonuclease Dicer (DICER1) and TRBP (TARBP2) in association with the Argonaute protein Ago2 (EIF2C2/AGO2). Within the complex, Dicer and TRBP are required to process precursor miRNAs (pre-miRNAs) to mature miRNAs and then load them onto Ago2. Ago2 bound to the mature miRNA constitutes the minimal RISC and may subsequently dissociate from Dicer and TRBP. (Gene Ontology, GO_0070578)

Link: http://amigo.geneontology.org/amigo/term/GO:0070578
Set type: cellular component
Association: gene-cellular component associations from curated gene annotations
Measurement: association by literature curation

Genes (8):
- AGO3 (argonaute RISC catalytic component 3)
- PRKRA (protein activator of interferon induced protein kinase EIF2AK2)
- DHX9 (DExH-box helicase 9)
- AGO1 (argonaute RISC component 1)
- TARBP2 (TARBP2 subunit of RISC loading complex)
- AGO4 (argonaute RISC component 4)
- DICER1 (dicer 1, ribonuclease III)
- AGO2 (argonaute RISC catalytic component 2)
